Organism: Schizosaccharomyces pombe
Source: PomBase single-locus phenotype annotations

Genes whose perturbation gives this phenotype (2):
- sty1 (mitogen-activated protein kinase Sty1): sty1delta (deletion, Western blot assay) PMID:31911490
- wis1 (mitogen-activated protein kinase kinase Wis1): wis1-AA (amino_acid_mutation, Not assayed or wild type, Western blot assay) PMID:16087744

Phenotype: decreased protein phosphorylation during cellular response to arsenite ion
A cellular process phenotype observed in the vegetative growth phase of the life cycle in which the phosphorylation of one or more specific proteins, or of specific protein sites, occurs to a lower extent than normal during a cellular response to arsenite ions.
Identifier: FYPO:0005479
Synonyms: decreased protein phosphorylation during cellular response to arsenite; decreased protein phosphorylation during cellular response to arsenite ion during vegetative growth; reduced protein phosphorylation during cellular response to arsenite ion
Parent terms: is a decreased protein phosphorylation during vegetative growth
